Organism: Homo sapiens
Source: Probes & Drugs

Targets (4):
- KCNH2 (potassium voltage-gated channel subfamily H member 2): biochemical pActivity 4.68
- SLC6A2 (solute carrier family 6 member 2): cellular pActivity 7.08
- SLC6A3 (solute carrier family 6 member 3): cellular pActivity 5.17
- SLC6A4 (solute carrier family 6 member 4): cellular pActivity 8.7

Compound: PD089398
